neural crest formation (GO:0014029)
Mus musculus, miEAA, GO Annotations indirect mature

microRNAs (8):
- mmu-miR-1195
- mmu-miR-17-5p
- mmu-miR-183-5p
- mmu-miR-19a-3p
- mmu-miR-3089-5p
- mmu-miR-30e-5p
- mmu-miR-340-5p
- mmu-miR-501-5p
